# regulation of smooth muscle cell differentiation

Organism: Homo sapiens
Source: Harmonizome dataset GO Biological Process Annotations 2025
Set type: biological process
Association: gene-biological process associations from curated gene annotations
Measurement: association by literature curation

Any process that modulates the frequency, rate or extent of smooth muscle cell differentiation. (Gene Ontology, GO_0051150)

Genes (12):
FGFR2, SRF, FOXO4, HEY2, NOTCH4, NOTCH1, NOTCH2, MYOCD, EREG, OLFM2, RBPMS2, HEY1

Link: http://amigo.geneontology.org/amigo/term/GO:0051150
